Organism: Homo sapiens
Source: Harmonizome dataset CCLE Cell Line Gene CNV Profiles
Set type: cell line
Association: gene-cell line associations by copy number variation of gene across cell lines
Measurement: copy number variation by microarray

High copy number (255):
BARD1 FRA10AC1 ARHGAP11A ZNF385B IFT70A IFT70B ESR1 TMCO5B NSMCE3 WHAMMP1 LOC100130691 MIR3128 KLF13 MIR211 MTMR10 FAN1 LOC283710 HERC2P10 HNRNPA3 NFE2L2 TTN TTN-AS1 CCDC141 PLEKHA3 SDHAF3
BEND3P3 FKBP7 PJVK PRKRA RBM45 PDE11A OSBPL6 BET1 GNGT1 GNG11 TFPI2 CASD1 SGCE COL1A2 GREM1 OTUD7A AGPS MIR1258 TRPM1 HEPACAM2 MIR4652 MIR653 MIR489 CALCR VPS50
SCG5 PEX1 KRIT1 ANKIB1 GATAD1 TJP1 ENTREP2 CHRNA7 LOC100506136 SEM1 MIR591 SAMD9 SAMD9L MGC16142 RBM48 CHRFAM7A SLC25A13 CYP51A1 AKAP9 LRRD1 MTERF1 LINC02249 GPR155 SCRN3 SP9
LINC01305 CIRSR SP3 OLA1 FAM133B RAPGEF4-AS1 PDK1 RAPGEF4 LOC100288637 MIR4776-2 MIR4776-1 RABGAP1L CDK6 LOC100130451 CDCA7 MAP3K20-AS1 MAP3K20 TMEM266 IKZF2 HERC2 OCA2 CPS1-IT1 MAP2 UNC80 MYL1
RPE ACADL KANSL1L FMN1 VWC2L-IT1 PEG10 LANCL1 ZNF280D CPS1 VWC2L DOCK10 SIK1 MIR548F2 THOC3 LOC145783 PYGO1 PRTG DLX5 DLX6 DLX6-AS1 CHN1 RRP7BP TCF12 MIR5692C2 CYP3A4
CYP3A43 MIR933 ATP5MC3 ATF2 LINC00926 ZNF394 ZKSCAN5 ZNF789 EVX2 HOXD13 TMEM225B ZSCAN25 CYP3A5 CYP3A7 ZNF655 CYP3A7-CYP3A51P ZBED8L LNPK MYZAP GCOM1 LINC01116 MIR1246 CGNL1 HOXD9 HOXD12
HOXD10 HOXD11 MTX2 HOXD-AS2 HOXD8 MIR10B HOXD3 HOXD4 HOXD1 HAGLR GNAI1 CLDN12 GTPBP10 AZGP1 AZGP1P1 GABRG3 TEX47 OR2AE1 TRIM4 GJC3 DYNC1I1 STEAP1 DPY19L2P4 CFAP69 MIR5692A1
LOC100190986 NPIPB3 SMG1P3 SLC7A5P2 SRI STEAP4 RUNDC3B SLC25A40 STEAP2 LINC00052 FZD1 CDK14 GOLGA8T DBF4 BET1L CIMAP1A ABCB1 ZNF804B NTRK3-AS1 NLRP6 PGGHG IFITM5 RIC8A GPC6 IFITM2
SIGIRR PKP3 ANO9 IFITM3 IFITM1 NTRK3 SCT CDHR5 DRD4 SIRT3 B4GALNT4 PTDSS2 ADAM22 PSMD13 RNH1 TOLLIP-DT MUC2 TOLLIP MUC5B LMNTD2 HRAS RASSF7 LRRC56 MIR210 MIR210HG
PIDD1 TSPAN4 CD151 CEND1 SNORA52 SLC25A22 CRACR2B RPLP2 PNPLA2 POLR2L MUC6 CHID1 AP2A2 IRF7 TMEM80 EPS8L2 LOC171391 GATD1 DEAF1 KRT86 DAZ2 SNX29P1 KRT81 LOC143666 PHRF1
TALDO1 KRT84 HIP1 KRT83 USP20

Low copy number (114):
TCF7L2, APEX2, ADGRE3, LIN54, IER3IP1, LOC401134, USP3, EHD4, RAE1, C1orf185, PITPNA, USP3-AS1, FBXL22, LACTB, APH1B, MGC15885, MIR190A, RPS27L, ZNF582-DT, ZNF667-AS1, ZNF583, ZNF667, TPM1, RAB8B, CA12,
ZNF542P, HLA-DRB5, ZNF582, RHOV, CHAC1, VPS18, DLL4, SPINT1, MRPL42P5, RPUSD2, BAHD1, CHST14, MIR1233-1, MIR1233-2, LOC91450, TBC1D2B, PLXDC2, UNC13C, PPP1R14D, RAD51, DNAJC17, GCHFR, ZFYVE19, C15orf62, RAD51-AS1,
RMDN3, KNL1, LTK, CHP1, OIP5-AS1, NDUFAF1, MIR627, INO80, RPAP1, VPS39, GANC, TMEM87A, JMJD7, PLA2G4B, MIR4310, JMJD7-PLA2G4B, SH2D7, TLN2, EXD1, ITPKA, RTF1, PARD3, CCDC32, OIP5, NUSAP1,
TYRO3, SBF2, MIR626, PLA2G4D, MAPKBP1, MGA, STXBP5-AS1, QKI, POTEM, MECOM, SPTBN5, LOC340357, DLGAP1, TMEM117, WASHC2A, CIB2, MXI1, SVIL, PLA2G4E, HERC1, OR11H2, OR4K1, OR4M1, CDKN2C, LOC100506085,
KATNAL1, OR4K2, FAF1, HLA-DRB6, OR4K5, OR4Q3, PLA2G4F, ATP13A4, MIR920, ABCA13, OR4N2, KIR2DS4, SNX29, GTF2E1

Set: T98G
A immortal human brain-derived cell line cell that has the characteristics: Human cell line derived from glioblastoma multiforme (Caucasian). Hyperpentaploid chromosome count. TKG0471(Deposited from Tohoku Univ.). (Cell Line Ontology, CLO_0050636)
